Organism: Homo sapiens
Source: miEAA, miRTarBase mature

microRNAs (51):
- hsa-miR-1179
- hsa-miR-1249-5p
- hsa-miR-1321
- hsa-miR-149-3p
- hsa-miR-185-5p
- hsa-miR-186-5p
- hsa-miR-1908-5p
- hsa-miR-24-3p
- hsa-miR-3121-3p
- hsa-miR-3131
- hsa-miR-3191-3p
- hsa-miR-3919
- hsa-miR-3928-5p
- hsa-miR-425-3p
- hsa-miR-4306
- hsa-miR-4428
- hsa-miR-4510
- hsa-miR-4533
- hsa-miR-4644
- hsa-miR-4695-5p
- hsa-miR-4706
- hsa-miR-4728-5p
- hsa-miR-4739
- hsa-miR-4747-5p
- hsa-miR-4749-5p
- hsa-miR-4756-3p
- hsa-miR-4756-5p
- hsa-miR-4768-3p
- hsa-miR-5004-5p
- hsa-miR-5196-5p
- hsa-miR-5681a
- hsa-miR-577
- hsa-miR-611
- hsa-miR-6127
- hsa-miR-6129
- hsa-miR-6130
- hsa-miR-6133
- hsa-miR-663a
- hsa-miR-6731-5p
- hsa-miR-6760-5p
- hsa-miR-6785-5p
- hsa-miR-6787-5p
- hsa-miR-6796-3p
- hsa-miR-6797-5p
- hsa-miR-6806-3p
- hsa-miR-6877-5p
- hsa-miR-6883-5p
- hsa-miR-7154-3p
- hsa-miR-8085
- hsa-miR-92b-5p
- hsa-miR-9500

microRNA set: ARHGAP39
